Organism: Homo sapiens
Source: miEAA, miRTarBase mature

microRNAs (2):
- hsa-miR-29c-3p
- hsa-miR-29b-3p

microRNA set: COL7A1
